Bladder_Olsson07_102genes
Homo sapiens, GeneSigDB

Table 1. Genes differentially expressed in response to E2F3 knockdown in 5637 bladder cancer cells Abbreviation: MHC  major histocompatibility complex. a Expression cDNA microarray on RNA isolated from 5637 bladder cancer cells treated with E2F3si1 compared to cells treated with the corresponding scrambled siRNA. To qualify as differentially expressed  the change had to exceed 2.0-fold in at least two experiments. The mean ratio of three experiments is shown. b To identify E2F3-binding sites  promoter regions was identified using Dragon Promoter Finder in Transplorer (Biobase GmbH  Wolfenbüttel  Germany) in the 5000 bp upstream region and the first exon of each of the differentially expressed genes. These sequences were searched for E2F-binding sites by a Matrix Search using E2F M00803 and E2F M00050 that are E2F3 specific  at 95% stringency. + indicates that an E2F3-binding site has been found  - that it was nor found in the promoter region searched  and N/A  the promoter region could not be identified

Tissue: Bladder
Study organism: Human
Platform: Custom cDNA Array
Source paper: PMID 16909110, Table11

Genes (80):
- KRT80 (keratin 80)
- PLK1 (polo like kinase 1)
- H3C6 (H3 clustered histone 6)
- SMG6 (SMG6 nonsense mediated mRNA decay factor)
- H2BC8 (H2B clustered histone 8)
- ARPC1A (actin related protein 2/3 complex subunit 1A)
- E2F3 (E2F transcription factor 3)
- TIMP3 (TIMP metallopeptidase inhibitor 3)
- BAIAP2L1 (BAR/IMD domain containing adaptor protein 2 like 1)
- MAL2 (mal, T cell differentiation protein 2)
- PTN (pleiotrophin)
- MYBL2 (MYB proto-oncogene like 2)
- TM9SF2 (transmembrane 9 superfamily member 2)
- NSFL1C (NSFL1 cofactor)
- MALAT1 (metastasis associated lung adenocarcinoma transcript 1)
- TPX2 (TPX2 microtubule nucleation factor)
- H2BC15 (H2B clustered histone 15)
- CCNA2 (cyclin A2)
- NUCKS1 (nuclear casein kinase and cyclin dependent kinase substrate 1)
- AKR1C1 (aldo-keto reductase family 1 member C1)
- ECE1 (endothelin converting enzyme 1)
- VIM (vimentin)
- INSL4 (insulin like 4)
- MT1H (metallothionein 1H)
- SERPINH1 (serpin family H member 1)
- TMPRSS4 (transmembrane serine protease 4)
- AKNA (AT-hook transcription factor)
- USP32 (ubiquitin specific peptidase 32)
- LPL (lipoprotein lipase)
- LAMA4 (laminin subunit alpha 4)
- NECTIN1 (nectin cell adhesion molecule 1)
- H3C12 (H3 clustered histone 12)
- CXCL1 (C-X-C motif chemokine ligand 1)
- RRM2 (ribonucleotide reductase regulatory subunit M2)
- H2AC25 (H2A clustered histone 25)
- MT1X (metallothionein 1X)
- CAV2 (caveolin 2)
- CASP7 (caspase 7)
- INHBA (inhibin subunit beta A)
- FST (follistatin)
- WFDC2 (WAP four-disulfide core domain 2)
- PCLAF (PCNA clamp associated factor)
- MT1F (metallothionein 1F)
- H1-2 (H1.2 linker histone, cluster member)
- H2BC11 (H2B clustered histone 11)
- EEIG1 (estrogen-induced osteoclastogenesis regulator 1)
- PTGER3 (prostaglandin E receptor 3)
- EDN1 (endothelin 1)
- ECHDC2 (enoyl-CoA hydratase domain containing 2)
- UBE2C (ubiquitin conjugating enzyme E2 C)
- TAF6L (TATA-box binding protein associated factor 6 like)
- MAD2L1 (mitotic arrest deficient 2 like 1)
- HMGB2 (high mobility group box 2)
- ELF3 (E74 like ETS transcription factor 3)
- CTNND1 (catenin delta 1)
- PTMA (prothymosin alpha)
- MT1B (metallothionein 1B)
- THTPA (thiamine triphosphatase)
- S100A8 (S100 calcium binding protein A8)
- CA12 (carbonic anhydrase 12)
- TNFAIP2 (TNF alpha induced protein 2)
- DAG1 (dystroglycan 1)
- NFKBIA (NFKB inhibitor alpha)
- THBD (thrombomodulin)
- CD9 (CD9 molecule)
- IGF2 (insulin like growth factor 2)
- H4C15 (H4 clustered histone 15)
- LBR (lamin B receptor)
- TENT5A (terminal nucleotidyltransferase 5A)
- PTTG1 (PTTG1 regulator of sister chromatid separation, securin)
- CCL20 (C-C motif chemokine ligand 20)
- AKR1C3 (aldo-keto reductase family 1 member C3)
- PCNA (proliferating cell nuclear antigen)
- C1orf198 (chromosome 1 open reading frame 198)
- TMPO (thymopoietin)
- RBPMS (RNA binding protein, mRNA processing factor)
- AKR1C2 (aldo-keto reductase family 1 member C2)
- THBS1 (thrombospondin 1)
- L3MBTL4 (L3MBTL histone methyl-lysine binding protein 4)
- CDK1 (cyclin dependent kinase 1)
